nuclear periphery (GO:0034399)
Caenorhabditis elegans, WormEnrichr library GO Cellular Component AutoRIF Predicted zscore

Set type: genes predicted for the term from their co-expression with genes already linked to it

Genes (200):
ama-1, ani-1, apc-1, apc-17, apr-1, arid-1, aspm-1, athp-1, athp-2, atm-1, attf-3, B0511.12, bltp-2, brf-1, C32D5.10, C49F5.6, C50B6.3, C50F2.2, capg-1, cbp-1, ccep-97, ccr-4, cdc-5L, cdl-1, ced-4,
ced-9, cfp-1, cip-2A, citk-1, citk-2, clsp-1, cmtr-1, ctf-4, cyk-4, D1044.6, dcap-2, depd-5, dna-2, dnsn-1, dog-1, dpy-28, drsh-1, dscc-1, efl-1, emb-5, ergo-1, evl-14, F12F6.1, F26G1.1, F33E11.3,
F54B3.1, F59E12.9, fcd-2, gei-6, gldr-2, glp-1, gon-4, gsox-1, hat-1, hcp-1, hcp-4, hcp-6, him-1, hira-1, hmp-2, hrpu-1, hsr-9, icp-1, ifet-1, isw-1, jhdm-1, jmjd-2, kin-4, klp-19, knl-2,
lat-1, lem-3, lem-4, let-418, let-711, let-765, lex-1, lin-13, lin-35, lin-36, lin-38, lin-54, M03C11.3, maco-1, mask-1, mcd-1, mcm-10, mcm-2, mcm-7, mel-28, mep-1, mes-4, mip-2, mre-11, mtm-3,
mut-7, nasp-2, nefr-1, nfi-1, nmy-2, npp-10, npp-14, npp-21, npp-3, npp-6, npp-7, npp-8, orc-1, orc-4, par-3, pbrm-1, pcmd-1, phf-10, pig-1, pis-1, plk-1, pola-1, pold-1, pole-1, ppm-1.D,
pqe-1, pqn-20, pqn-59, pqn-87, prp-8, R10E4.11, rbm-26, rbr-2, rcor-1, rga-3, rgr-1, rha-1, rict-1, rif-1.1, rig-4, rsa-2, sas-1, scc-1, scc-2, scc-3, set-2, set-9, sftb-1, sin-3, sinh-1,
smc-3, smc-4, smc-6, smgl-2, smrd-1, snpc-4, snrp-200, sop-3, spdl-1, spr-5, spt-5, sqv-5, srgp-1, ssl-1, sumv-1, sup-17, sur-2, swsn-4, swsn-7, T24B8.7, taf-1, taf-2, tam-1, thoc-2, tim-1,
tlk-1, tmem-131, top-2, trcs-2, tres-1, trr-1, ubr-5, ulp-2, unc-40, unc-59, unc-71, usp-48, vab-1, W04A8.6, wdr-5.3, wee-1.3, wnk-1, xpo-1, Y119C1A.1, Y48G1C.8, Y53F4B.9, Y77E11A.7, zen-4, ztf-8, zyg-9
